Set: erythema
Species: Homo sapiens
Database: Harmonizome dataset HPO Gene-Disease Associations
Description: Redness of the skin, caused by hyperemia of the capillaries in the lower layers of the skin. (Human Phenotype Ontology, HP_0010783)
Link: http://compbio.charite.de/hpoweb/showterm?id=HP:0010783
Set type: phenotype
Association: gene-phenotype associations by mapping disease genes to disease phenotypes
Measurement: association by data aggregation

Genes (24):
- ADAM17 (ADAM metallopeptidase domain 17)
- AIP (AHR interacting HSP90 co-chaperone)
- AP1S1 (adaptor related protein complex 1 subunit sigma 1)
- ATP2C1 (ATPase secretory pathway Ca2+ transporting 1)
- CDSN (corneodesmosin)
- DSG4 (desmoglein 4)
- ELOVL4 (ELOVL fatty acid elongase 4)
- FECH (ferrochelatase)
- GJB3 (gap junction protein beta 3)
- GJB4 (gap junction protein beta 4)
- IKBKG (inhibitor of nuclear factor kappa B kinase regulatory subunit gamma)
- IL36RN (interleukin 36 receptor antagonist)
- KIT (KIT proto-oncogene, receptor tyrosine kinase)
- KRT1 (keratin 1)
- KRT10 (keratin 10)
- MBTPS2 (membrane bound transcription factor peptidase, site 2)
- PLCG2 (phospholipase C gamma 2)
- PSMB8 (proteasome 20S subunit beta 8)
- SAT1 (spermidine/spermine N1-acetyltransferase 1)
- SERPING1 (serpin family G member 1)
- SLURP1 (secreted LY6/PLAUR domain containing 1)
- STING1 (stimulator of interferon response cGAMP interactor 1)
- TGM5 (transglutaminase 5)
- WNT10A (Wnt family member 10A)
